# Lymph Node-b Cell

Organism: Homo sapiens
Source: Enrichr library Tabula Sapiens
Set type: marker genes of a cell type
Resource: https://tabula-sapiens-portal.ds.czbiohub.org/

Genes (100):
- B2M (beta-2-microglobulin)
- BTG1 (BTG anti-proliferation factor 1)
- CD74 (CD74 molecule)
- CXCR4 (C-X-C motif chemokine receptor 4)
- EEF1A1 (eukaryotic translation elongation factor 1 alpha 1)
- EEF1B2 (eukaryotic translation elongation factor 1 beta 2)
- EIF1 (eukaryotic translation initiation factor 1)
- FAU (FAU ubiquitin like and ribosomal protein S30 fusion)
- FTH1 (ferritin heavy chain 1)
- FTL (ferritin light chain)
- H3-3B (H3.3 histone B)
- HLA-B (major histocompatibility complex, class I, B)
- HLA-DRA (major histocompatibility complex, class II, DR alpha)
- HSP90AA1 (heat shock protein 90 alpha family class A member 1)
- HSP90AB1 (heat shock protein 90 alpha family class B member 1)
- HSPA1A (heat shock protein family A (Hsp70) member 1A)
- JUN (Jun proto-oncogene, AP-1 transcription factor subunit)
- JUND (JunD proto-oncogene, AP-1 transcription factor subunit)
- KLF2 (KLF transcription factor 2)
- MT-ATP6 (mitochondrially encoded ATP synthase 6)
- MT-CO1 (mitochondrially encoded cytochrome c oxidase I)
- MT-CO2 (mitochondrially encoded cytochrome c oxidase II)
- MT-CO3 (mitochondrially encoded cytochrome c oxidase III)
- MT-CYB (mitochondrially encoded cytochrome b)
- MT-ND1 (mitochondrially encoded NADH dehydrogenase 1)
- MT-ND2 (mitochondrially encoded NADH dehydrogenase 2)
- MT-ND3 (mitochondrially encoded NADH dehydrogenase 3)
- MT-ND4 (mitochondrially encoded NADH dehydrogenase 4)
- NACA (nascent polypeptide associated complex subunit alpha)
- PTMA (prothymosin alpha)
- RACK1 (receptor for activated C kinase 1)
- RPL10A (ribosomal protein L10a)
- RPL11 (ribosomal protein L11)
- RPL12 (ribosomal protein L12)
- RPL13A (ribosomal protein L13a)
- RPL14 (ribosomal protein L14)
- RPL15 (ribosomal protein L15)
- RPL18 (ribosomal protein L18)
- RPL18A (ribosomal protein L18a)
- RPL19 (ribosomal protein L19)
- RPL21 (ribosomal protein L21)
- RPL23A (ribosomal protein L23a)
- RPL26 (ribosomal protein L26)
- RPL27 (ribosomal protein L27)
- RPL27A (ribosomal protein L27a)
- RPL28 (ribosomal protein L28)
- RPL29 (ribosomal protein L29)
- RPL3 (ribosomal protein L3)
- RPL30 (ribosomal protein L30)
- RPL31 (ribosomal protein L31)
- RPL32 (ribosomal protein L32)
- RPL34 (ribosomal protein L34)
- RPL35 (ribosomal protein L35)
- RPL35A (ribosomal protein L35a)
- RPL36 (ribosomal protein L36)
- RPL37 (ribosomal protein L37)
- RPL37A (ribosomal protein L37a)
- RPL38 (ribosomal protein L38)
- RPL39 (ribosomal protein L39)
- RPL41 (ribosomal protein L41)
- RPL5 (ribosomal protein L5)
- RPL6 (ribosomal protein L6)
- RPL7A (ribosomal protein L7a)
- RPL8 (ribosomal protein L8)
- RPL9 (ribosomal protein L9)
- RPLP0 (ribosomal protein lateral stalk subunit P0)
- RPLP1 (ribosomal protein lateral stalk subunit P1)
- RPLP2 (ribosomal protein lateral stalk subunit P2)
- RPS11 (ribosomal protein S11)
- RPS13 (ribosomal protein S13)
- RPS14 (ribosomal protein S14)
- RPS15 (ribosomal protein S15)
- RPS15A (ribosomal protein S15a)
- RPS16 (ribosomal protein S16)
- RPS18 (ribosomal protein S18)
- RPS19 (ribosomal protein S19)
- RPS2 (ribosomal protein S2)
- RPS20 (ribosomal protein S20)
- RPS21 (ribosomal protein S21)
- RPS23 (ribosomal protein S23)
- RPS24 (ribosomal protein S24)
- RPS25 (ribosomal protein S25)
- RPS27 (ribosomal protein S27)
- RPS27A (ribosomal protein S27a)
- RPS28 (ribosomal protein S28)
- RPS29 (ribosomal protein S29)
- RPS3 (ribosomal protein S3)
- RPS3A (ribosomal protein S3A)
- RPS4X (ribosomal protein S4 X-linked)
- RPS5 (ribosomal protein S5)
- RPS6 (ribosomal protein S6)
- RPS7 (ribosomal protein S7)
- RPS8 (ribosomal protein S8)
- RPS9 (ribosomal protein S9)
- RPSA (ribosomal protein SA)
- TMSB4X (thymosin beta 4 X-linked)
- TPT1 (tumor protein, translationally-controlled 1)
- TSC22D3 (TSC22 domain family member 3)
- TXNIP (thioredoxin interacting protein)
- UBA52 (ubiquitin A-52 residue ribosomal protein fusion product 1)
